# abnormal venule morphology

Organism: Mus musculus
Source: Mouse Genome Informatics, Mammalian Phenotype annotations of single-gene genotypes

any structural anomaly of the minute vessels that collect deoxygenated blood from the capillary plexuses returns it to the veins

Genes whose perturbation gives this phenotype (5):
- Cbs (cystathionine beta-synthase): Cbs<tm1Unc>/Cbs<+> PMID:25016930
- Erg (ETS transcription factor): Erg<tm1.1Path>/Erg<tm1.1Path> PMID:25062690
- Foxn1 (forkhead box N1): Foxn1<nu>/Foxn1<nu> PMID:5784127
- Pdgfrb (platelet derived growth factor receptor, beta polypeptide): Pdgfrb<tm1Sor>/Pdgfrb<tm1Sor> PMID:7958864; Pdgfrb<tm2Sor>/Pdgfrb<tm2Sor> PMID:7958864
- Vegfa (vascular endothelial growth factor A): Vegfa<tm1Pec>/Vegfa<tm1Pec> PMID:11827992

Identifier: MP:0004125
Parent terms: is a abnormal vein morphology
